obsessive-compulsive disorder
Xenopus laevis, Alliance of Genome Resources disease annotations

An anxiety disorder that involves unwanted and repeated thoughts, feelings, ideas, sensations (obsessions), or behaviors that make them feel driven to do something (compulsions).

Identifier: DOID:10933
Synonyms: anancastic neurosis; anankastic personality; obsessive-compulsive disorders; obsessive-compulsive neuroses; obsessive-compulsive neurosis; OCD
Parent terms: is a anxiety disorder
Evidence codes: IEA electronic annotation

Associated genes (12):
- bdnf.L (brain-derived neurotrophic factor L homeolog): implicated via orthology, IEA based on BDNF (Hsa)
- bdnf.S (brain-derived neurotrophic factor S homeolog): implicated via orthology, IEA based on BDNF (Hsa)
- comt.2.S (catechol-O-methyltransferase gene 2 S homeolog): implicated via orthology, IEA based on COMT (Hsa)
- comt.L (catechol-O-methyltransferase L homeolog): implicated via orthology, IEA based on COMT (Hsa)
- comt.S (catechol-O-methyltransferase S homeolog): implicated via orthology, IEA based on COMT (Hsa)
- hras.L (HRas proto-oncogene, GTPase L homeolog): implicated via orthology, IEA based on HRAS (Hsa)
- htr2a.L (5-hydroxytryptamine (serotonin) receptor 2A, G protein-coupled L homeolog): implicated via orthology, IEA based on HTR2A (Hsa)
- htr2a.S (5-hydroxytryptamine (serotonin) receptor 2A, G protein-coupled S homeolog): implicated via orthology, IEA based on HTR2A (Hsa)
- slc6a4.L (solute carrier family 6 (neurotransmitter transporter), member 4 L homeolog): implicated via orthology, IEA based on SLC6A4 (Hsa)
- slc6a4.S (solute carrier family 6 (neurotransmitter transporter), member 4 S homeolog): implicated via orthology, IEA based on SLC6A4 (Hsa)
- slc6a4l.L (solute carrier family 6 (neurotransmitter transporter), member 4 like L homeolog): implicated via orthology, IEA based on SLC6A4 (Hsa)
- slc6a4l.S (solute carrier family 6 (neurotransmitter transporter), member 4 like S homeolog): implicated via orthology, IEA based on SLC6A4 (Hsa)
